GO term: positive regulation of activated T cell proliferation
Species: Macaca mulatta
Database: Gene Ontology annotations
Description: Any process that activates or increases the rate or extent of activated T cell proliferation.
Identifier: GO:0042104
Synonyms: positive regulation of activated T lymphocyte proliferation; positive regulation of activated T-cell proliferation; positive regulation of activated T-lymphocyte proliferation; up regulation of activated T cell proliferation; up-regulation of activated T cell proliferation; upregulation of activated T cell proliferation
Parent terms: is a positive regulation of T cell proliferation; is a regulation of activated T cell proliferation
Regulates: positively regulates activated T cell proliferation
Aspect: biological process
Evidence codes: IBA biological aspect of ancestor; IEA electronic annotation; ISS sequence or structural similarity

Genes annotated directly (4):
- FADD (Fas associated via death domain): involved in, IEA; ISS
- IGF2 (insulin like growth factor 2): involved in, IBA; IEA
- IL2RA (interleukin 2 receptor subunit alpha): involved in, IBA
- TNFSF9 (TNF superfamily member 9): involved in, IBA

Genes annotated directly: involved in, IEA (11):
IGF1 IL12B IL23A IL18 PYCARD AGER HHLA2 TMIGD2 ICOSLG IL12RB1 IGFBP2
